Organism: Homo sapiens
Source: Harmonizome dataset TISSUES Curated Tissue Protein Expression Evidence Scores
Set type: tissue
Association: protein-tissue associations by integrating evidence from manual literature curation
Measurement: association by literature curation

Genes (40):
- ALPG (alkaline phosphatase, germ cell)
- BYSL (bystin like)
- CLPTM1 (CLPTM1 regulator of GABA type A receptor forward trafficking)
- CNOT1 (CCR4-NOT transcription complex subunit 1)
- COL5A1 (collagen type V alpha 1 chain)
- CTU2 (cytosolic thiouridylase subunit 2)
- CYP11A1 (cytochrome P450 family 11 subfamily A member 1)
- DEAF1 (DEAF1 transcription factor)
- DLK1 (delta like non-canonical Notch ligand 1)
- DMD (dystrophin)
- FAM110A (family with sequence similarity 110 member A)
- FBH1 (F-box DNA helicase 1)
- FBXO31 (F-box protein 31)
- FERMT2 (FERM domain containing kindlin 2)
- FOCAD (focadhesin)
- HAUS1 (HAUS augmin like complex subunit 1)
- HAUS4 (HAUS augmin like complex subunit 4)
- HIF1A (hypoxia inducible factor 1 subunit alpha)
- HTATSF1 (HIV-1 Tat specific factor 1)
- IGFBP1 (insulin like growth factor binding protein 1)
- MAU2 (MAU2 sister chromatid cohesion factor)
- MCM8 (minichromosome maintenance 8 homologous recombination repair factor)
- MICALL1 (MICAL like 1)
- NPM1 (nucleophosmin 1)
- PAEP (progestagen associated endometrial protein)
- PDGFB (platelet derived growth factor subunit B)
- PTGDS (prostaglandin D2 synthase)
- RADX (RPA1 related single stranded DNA binding protein, X-linked)
- RTCB (RNA 2',3'-cyclic phosphate and 5'-OH ligase)
- SFT2D1 (SFT2 domain containing 1)
- SFTPD (surfactant protein D)
- SHC1 (SHC adaptor protein 1)
- SIGMAR1 (sigma receptor chaperone 1)
- SLC1A5 (solute carrier family 1 member 5)
- SLC23A2 (solute carrier family 23 member 2)
- SLC35A5 (solute carrier family 35 member A5)
- SLC35E2A (solute carrier family 35 member E2A (pseudogene))
- SLC35E2B (solute carrier family 35 member E2B)
- XPO6 (exportin 6)
- ZDHHC24 (zDHHC palmitoyltransferase 24)

Gene list: fetal membrane
Any membrane that functions for the protection or nourishment of respiration or excretion of a developing fetus. (BRENDA Tissue and Enzyme Source Ontology, BTO_0000473)
